Organism: Drosophila melanogaster
Source: Alliance of Genome Resources curated wild-type expression

Genes expressed here (1):
- en (engrailed): (third instar larval stage, in situ reporter) PMID:16125914

Further genes annotated to more specific terms (10):
cos hh Hipk inv Rbfox1 salm smo Sulf1 Ubx upd3

Structure: imaginal disc posterior compartment
Posterior compartment of an imaginal disc. During growth of the disc, cells of the posterior compartment do not cross into the anterior compartment. With the exception of the eye-antennal disc, the boundary between these two compartments is defined at the time of disc specification by a parasegment boundary running through the disc anlage.
Identifier: FBbt:00007111
Parent terms: is a developmental compartment; part of imaginal disc
Child terms with annotated genes: antennal disc posterior compartment (2); dorsal thoracic disc posterior compartment (9); leg disc posterior compartment (3); eye disc posterior compartment (4)
